glycerophosphoinositol glycerophosphodiesterase activity
Xenopus laevis, Gene Ontology annotations

Catalysis of the reaction: 1-(sn-glycero-3-phospho)-1D-myo-inositol + H2O = sn-glycerol 3-phosphate + myo-inositol + H+.

Identifier: GO:0047395
Parent terms: is a phosphoric diester hydrolase activity
Aspect: molecular function
Evidence codes: IEA electronic annotation

Genes annotated directly (1):
- gde1.L (glycerophosphodiester phosphodiesterase 1 L homeolog): enables, IEA
